# mitochondrial transport: decreased rate

Organism: Saccharomyces cerevisiae S288C
Source: Saccharomyces Genome Database phenotype annotations

Import of proteins into mitochondria.

Genes whose perturbation gives this phenotype (4):
- TOM20 (TOM complex receptor protein TOM20): null, classical genetics PMID:8223428
- TOM40 (TOM complex pore protein TOM40): repressible, classical genetics PMID:2250717
- TOM70 (protein channel TOM70): null, classical genetics, deletion slows but does not completely block import of some, but not all, protein precursors PMID:2170106
- TIM23 (protein transporter TIM23): conditional, classical genetics PMID:8354690
